microRNA set: L-asparagine:sodium symporter activity (GO:0140901)
Species: Homo sapiens
Database: miEAA, GO Annotations indirect mature

microRNAs (111):
- hsa-let-7a-5p
- hsa-let-7b-5p
- hsa-let-7c-5p
- hsa-let-7d-5p
- hsa-let-7e-5p
- hsa-let-7f-5p
- hsa-let-7g-5p
- hsa-let-7i-5p
- hsa-miR-1271-3p
- hsa-miR-1273h-5p
- hsa-miR-141-5p
- hsa-miR-149-3p
- hsa-miR-193b-5p
- hsa-miR-19a-5p
- hsa-miR-19b-1-5p
- hsa-miR-19b-2-5p
- hsa-miR-202-3p
- hsa-miR-204-5p
- hsa-miR-211-5p
- hsa-miR-214-5p
- hsa-miR-29a-5p
- hsa-miR-30a-5p
- hsa-miR-30b-3p
- hsa-miR-30b-5p
- hsa-miR-30c-1-3p
- hsa-miR-30c-2-3p
- hsa-miR-30c-5p
- hsa-miR-30d-5p
- hsa-miR-30e-5p
- hsa-miR-3122
- hsa-miR-3170
- hsa-miR-3187-3p
- hsa-miR-323a-5p
- hsa-miR-3658
- hsa-miR-3689a-3p
- hsa-miR-3689b-3p
- hsa-miR-3689c
- hsa-miR-3913-5p
- hsa-miR-3920
- hsa-miR-3929
- hsa-miR-411-5p
- hsa-miR-4291
- hsa-miR-4310
- hsa-miR-4423-5p
- hsa-miR-4435
- hsa-miR-4458
- hsa-miR-4477a
- hsa-miR-4478
- hsa-miR-4500
- hsa-miR-450a-1-3p
- hsa-miR-4524a-3p
- hsa-miR-4524b-3p
- hsa-miR-4639-3p
- hsa-miR-4662a-3p
- hsa-miR-4701-5p
- hsa-miR-4721
- hsa-miR-4728-5p
- hsa-miR-4755-3p
- hsa-miR-4755-5p
- hsa-miR-4781-3p
- hsa-miR-485-5p
- hsa-miR-5002-5p
- hsa-miR-5006-3p
- hsa-miR-516a-5p
- hsa-miR-541-3p
- hsa-miR-548s
- hsa-miR-550a-3-5p
- hsa-miR-550a-5p
- hsa-miR-588
- hsa-miR-615-3p
- hsa-miR-623
- hsa-miR-6501-5p
- hsa-miR-6513-5p
- hsa-miR-6514-3p
- hsa-miR-654-5p
- hsa-miR-665
- hsa-miR-6741-5p
- hsa-miR-6748-5p
- hsa-miR-6769a-5p
- hsa-miR-6769b-5p
- hsa-miR-6779-5p
- hsa-miR-6780a-5p
- hsa-miR-6785-5p
- hsa-miR-6788-5p
- hsa-miR-6794-3p
- hsa-miR-6799-5p
- hsa-miR-6811-3p
- hsa-miR-6823-5p
- hsa-miR-6832-5p
- hsa-miR-6855-5p
- hsa-miR-6880-5p
- hsa-miR-6883-5p
- hsa-miR-6884-5p
- hsa-miR-6888-5p
- hsa-miR-6890-5p
- hsa-miR-6894-5p
- hsa-miR-7106-5p
- hsa-miR-7154-3p
- hsa-miR-7157-5p
- hsa-miR-7160-5p
- hsa-miR-7162-3p
- hsa-miR-744-3p
- hsa-miR-765
- hsa-miR-766-5p
- hsa-miR-7847-3p
- hsa-miR-7856-5p
- hsa-miR-7977
- hsa-miR-876-3p
- hsa-miR-887-5p
- hsa-miR-92a-2-5p
- hsa-miR-98-5p
